Organism: Homo sapiens
Source: ChEA3 tissue library, fibroblast
Content: genes co-expressed with the factor in samples of this tissue

Co-expressed genes (300):
ESRP1, TRIM71, CECR2, AIF1L, IGF2BP1, USP44, GABRB3, SALL4, LIN28A, SEPHS1, NKAIN1, SALL2, CRIPTO, ADD2, CXADR, F11R, PROM1, CAMKV, VRTN, TRIM24, MAL2, L1TD1, JARID2, CHD7, GRID2,
SINHCAF, CCDC88C, FGFR2, FAM169A, MYCN, JPH1, TC2N, PHC1, ZFP42, KDF1, RCC2, TDRP, HOOK1, TET1, ACVR2B, NR6A1, CD24, SYT6, TTC9, CRIP3, COBL, CBX2, VWDE, LRRN1, PROKR1,
BEND4, STRBP, SLC7A3, TMEM125, TUNAR, PHF21B, CGNL1, STK26, GLDC, P2RY1, PIM2, DENND1C, SEMA6A, SORL1, LCK, TUBB2B, ADGRV1, POU2F1, CHST4, RP5-862P8.2, IQGAP2, HTR7, N4BP3, KLKB1, SMARCC1,
WNK3, EPCAM, VANGL2, FHIP1A, PRKCQ, DGKK, FGFBP3, AASS, PRSS45P, SNRPN, FNBP1L, PLA2G3, KDM6A, INPP5F, HMGB3, ENTREP1, DUSP16, MAP7, KLHL23, CKMT1A, AP1M2, AFDN, HCN4, TERF1, ARID3B,
NANOG, KCNQ2, RIMS4, RP11-255H23.2, CNMD, PTPRZ1, NLN, POLR3G, RCOR2, KDM1A, GCNT2, CACNA1B, VASH2, CUX2, CLDN6, EPHA1, TMEM151B, HSD11B2, UGT3A2, IL17RD, C13orf42, FHDC1, CALB1, PROK2, KIF21B,
SCG3, KCNK5, DSG2, JADE1, HLA-DPB2, PAICS, RBM47, PLCH1, UNC13A, IGSF21, RASL11B, NASP, PCDH1, NLGN4X, BNIP3P9, EPHX3, MDN1, PDE7A, PREX2, CBLC, IGF2BP3, ZIC2, PRDM14, PALD1, CKMT1B,
SYT2, IGDCC3, LRATD2, RIMS3, GABRQ, TENT5B, EPB41, RP11-520B13.8, PAK1, RBPMS2, ZDHHC22, FZD3, PLEKHG4B, MBTD1, GPR19, CRABP1, SBK1, WNK2, ARFGEF3, EPB41L4B, IGSF9B, SPINT1, CDH1, GPRIN2, CLDN7,
WSCD1, FABP6, GRIK5, PRKX, XKR7, MEX3A, AK4, ZNF732, PNMA3, PHC1P1, GRK3, PPP1R16B, CDH3, MYO5C, NELL2, DNMT3B, KDR, KLHL4, TAFA4, NKX1-2, DSC2, YBX2, ADCY2, HSP90AB1, RAB11FIP4,
KLHDC7A, PDZD4, NMRK2, CACNA2D2, CGN, RP11-554D14.2, ZSCAN10, USP9X, ZNF423, HSD17B4, BEND3, NECTIN1, ARHGAP19, HMGCR, PROKR2, NUDT10, SMPDL3B, CCNB1IP1, FRAT2, TAF4B, SOX13, LRBA, SEMA4D, GRIP1, GALNT17,
RAB25, RP11-78F17.3, TOX3, ACACA, PSIP1, VN1R51P, SLC16A9, CACNG5, JMJD1C, KCNG3, PPM1H, GLS2, SLC16A1, HSPD1, ZNF462, ZNF678, NUP205, ZIC3, CCND2, RP5-1155K23.4, NALF2, PRSS8, GLT1D1, PAIP2B, PHLPP1,
ZNF525, FAR2P2, TICRR, GRHL2, GRB7, ZBTB39, ST6GAL1, AQP4, APELA, EIF4EBP2, DCP2, CELSR3, B3GALT5, RESF1, GABRP, LARGE2, RP11-313J2.1, NLRP2, LINGO1, LRRC8B, CNOT1, SPTBN2, PODXL, CDS1, ZNF204P,
ANAPC1, CYYR1, AC018641.7, TNFRSF8, EMX1, CNTNAP2, MAPK4, HAS3, SET, ANOS1, GPC4, RNF44, ESRP2, BCL9, PRSS42P, TEX15, JPH3, LHFPL4, LSR, ACTN3, CARD11, NSUN7, FXYD6, FREM2, N4BP2

Transcription factor: LIN28B (lin-28 RNA binding posttranscriptional regulator B)
